Set: GOBP_DIPEPTIDE_TRANSMEMBRANE_TRANSPORT
Species: Homo sapiens
Database: MSigDB 2026.2.Hs, GO biological process
Description: dipeptide transmembrane transport
Exact source: GO:0035442

Members (7):
- SLC15A1 (solute carrier family 15 member 1)
- SLC15A3 (solute carrier family 15 member 3)
- CA2 (carbonic anhydrase 2)
- SLC15A4 (solute carrier family 15 member 4)
- SLC26A6 (solute carrier family 26 member 6)
- SLC15A2 (solute carrier family 15 member 2)
- MFSD1 (major facilitator superfamily domain containing 1)
